Disease: Coffin-Siris syndrome 6
Species: Mus musculus
Database: Alliance of Genome Resources disease annotations
Description: A Coffin-Siris syndrome that is characterized by short stature, sparse hair, mild to severe intellectual disability, coarse facial features, and variable behavioral anomalies and that has material basis in heterozygous mutation in the ARID2 gene on chromosome 12q12.
Identifier: DOID:0080297
Synonyms: ARID2-RELATED BAFOPATHY; ARID2-RELATED CONDITION; ARID2-RELATED DISORDERS; CSS6
Parent terms: is a Coffin-Siris syndrome
Evidence codes: IEA electronic annotation

Associated genes (1):
- Arid2 (AT-rich interaction domain 2): implicated via orthology, IEA based on ARID2 (Hsa)
